Gene list: PMC4652152 F7
Species: Homo sapiens
Database: Enrichr library PFOCR Pathways 2023
Study: PMC4652152
Set type: genes read from a pathway figure of a published paper
Resource: https://pfocr.wikipathways.org/

Genes (15):
- CCL19 (C-C motif chemokine ligand 19)
- CCL19-PS1
- CD14 (CD14 molecule)
- CXCL5 (C-X-C motif chemokine ligand 5)
- CXCL6 (C-X-C motif chemokine ligand 6)
- GM12407
- GM21104
- GM2564
- IFNG (interferon gamma)
- LY96 (lymphocyte antigen 96)
- TLR1 (toll like receptor 1)
- TLR2 (toll like receptor 2)
- TLR3 (toll like receptor 3)
- TLR4 (toll like receptor 4)
- TLR9 (toll like receptor 9)
